Set: Hepatocyte Liver Mouse
Species: Mus musculus
Database: Enrichr library CellMarker 2024
Set type: marker genes of a cell type
Resource: http://bio-bigdata.hrbmu.edu.cn/CellMarker/

Genes (35):
- Adsl (adenylosuccinate lyase)
- Afp (alpha fetoprotein)
- Agt (angiotensinogen)
- Ambp (alpha 1 microglobulin/bikunin precursor)
- Apoa1 (apolipoprotein A-I)
- Apoa2 (apolipoprotein A-II)
- Apoc1 (apolipoprotein C-I)
- Apoe (apolipoprotein E)
- Apoh (apolipoprotein H)
- Arg1 (arginase, liver)
- Asgr1 (asialoglycoprotein receptor 1)
- Ass1 (argininosuccinate synthetase 1)
- Atat1 (alpha tubulin acetyltransferase 1)
- Cntn1 (contactin 1)
- Cyp27a1 (cytochrome P450, family 27, subfamily a, polypeptide 1)
- Cyp2e1 (cytochrome P450, family 2, subfamily e, polypeptide 1)
- Cyp7b1 (cytochrome P450, family 7, subfamily b, polypeptide 1)
- Fbf1 (Fas binding factor 1)
- Fga (fibrinogen alpha chain)
- Fgb (fibrinogen beta chain)
- Fgg (fibrinogen gamma chain)
- G6pc1 (glucose-6-phosphatase catalytic subunit 1)
- Glul (glutamate-ammonia ligase)
- Gnmt (glycine N-methyltransferase)
- Gsta4 (glutathione S-transferase, alpha 4)
- Gstm1 (glutathione S-transferase, mu 1)
- Hal (histidine ammonia lyase)
- Hamp (hepcidin antimicrobial peptide)
- Hnf4a (hepatic nuclear factor 4, alpha)
- Krt18 (keratin 18)
- Otc (ornithine transcarbamylase)
- Pck1 (phosphoenolpyruvate carboxykinase 1, cytosolic)
- Ppara (peroxisome proliferator activated receptor alpha)
- Saa1 (serum amyloid A 1)
- Ttr (transthyretin)
